Transcription factor: KLF3 (KLF transcription factor 3)
Species: Homo sapiens
Database: ChEA3, Enrichr query co-occurrence library
Content: the 300 genes that most often appear with the factor in gene lists submitted for enrichment analysis

Co-occurring genes (298):
NCOA3, BHLHE40, EGR1, ZFP36L1, JUN, KLF4, KLF6, PXDN, AHNAK, DUSP12, BTG2, ZFP36L2, CTDSP2, FOSL2, SGK1, TXNIP, PIK3R1, DUSP6, BTG1, ARID5B, MYC, FOS, CDKN1A, AURKB, HOOK2,
JUNB, NFIA, DDIT4, ITM2C, KLF2, LRIG1, HHAT, BCL6, KLF13, KLF9, RHOB, PDPK1, IRS2, TRAF3, ETS1, NRIP1, TGFBR2, NDRG1, EFNA2, PRNP, PIGU, TOB1, ZEB2, ZFHX3, KLF7,
FOXO3, IRF2BP2, NR3C1, ETS2, FLNB, ITGA6, DDR2, ZFP36, ATP1B1, LONP1, RREB1, SMAD7, SLC38A2, FOXP1, NFIB, CD9, ABCA1, IL6ST, POLR1G, SMAD3, TGIF1, FOXO1, RORA, TSC22D3, ERRFI1,
ID2, SOCS3, HOOK1, KLF10, ATF3, VEGFA, MYH9, CELSR1, GATD3, ARRDC3, TCF7L2, CITED2, DNPEP, SLC2A1, SMIM29, NEDD9, LPP, ID3, KLF5, CEBPB, AFF1, CD44, DLEC1, MAP3K1, THBS1,
SOX4, ADD3, MAF, TRIB1, BCL2L11, MCL1, MLF2, MBNL2, CLIC4, NFE2L2, NFKBIA, ARL4C, PLPP3, ZMIZ1, ABLIM1, HIVEP2, FN1, MTSS1, NFKBIZ, S1PR1, BRIP1, PLPPR3, TNS3, EPAS1, VIM,
SDC4, NFIL3, LMNA, GADD45B, DPYSL2, PHLDA1, ZBTB20, FNDC3B, CCND2, CCND1, RUNX1, RGS2, ACTB, TNFAIP3, MARCKS, EMP1, TEAD1, TIMP3, ANXA1, MBNL1, ATXN1, TSC22D1, AKAP13, HECA, PDCD4,
MXI1, GADD45A, IGF1R, LGALS3, IRF1, PNRC1, CD55, TIMP2, SASH1, CPEB4, NAMPT, SKIL, PTP4A3, UTRN, ANXA2, CNN3, JUND, NOTCH2, LIMA1, STAT3, PRDM1, CEMIP2, SORL1, VCL, CHD7,
MGLL, TJP2, ID1, PRKCSH, CCNG2, SLC38A1, BMPR2, SPARC, ELL2, INSIG1, YWHAZ, HIF1A, AKAP12, DHRS3, NRP1, RBMS1, NAV2, IER2, JUP, TINAGL1, MEF2C, ANK1, WNK1, ARID1A, TLE4,
KDM7A, DUSP5, S100A10, PDLIM5, EZR, FEM1C, DST, TNS1, CRIM1, ENC1, MYO10, SATB1, JARID2, FGFR1, ACTN1, SH3PXD2A, MTCH1, MAFF, NEAT1, UGCG, SGMS1, CTSB, SERPINB8, NR1D2, GLUL,
B4GALT1, HBP1, IER3, CDK6, MXD1, FRMD4B, DUSP4, STK17B, SOX9, NEDD4L, CXCR4, HMOX1, RND3, IFNGR1, PLK2, IGFBP4, NR4A2, SLC6A6, JAG1, FOXN3, CAPN2, HERPUD1, PPP1R15A, ATP2B1, CA2,
PICALM, MAFB, TGFBR3, APP, SULF2, MCM2, TBL1XR1, EIF1, KLHL24, MAP4K4, EGFR, AGO2, MTUS1, PABPC1, FTH1, ASAP1, CPEB2, PKN1, HIPK2, CHD2, ABHD2, SELENOP, LAMC1, XBP1P1, AHR,
TPM1, MALAT1, GSN, LITAF, PAG1, NFAT5, ALCAM, CD47, PLEC, CEBPD, MRTFA, NEK7, COLEC11, RALGPS2, LASP1, LPIN1, ELK3, MED13L, SPATA13, FKBP5, LCOR, SPRY2, PFKFB3
